# regulation of establishment of cell polarity (GO:2000114)

Organism: Mus musculus
Source: miEAA, GO Annotations indirect mature

microRNAs (40):
mmu-miR-212-3p, mmu-miR-669c-3p, mmu-miR-298-5p, mmu-miR-30e-5p, mmu-miR-212-5p, mmu-miR-706, mmu-miR-301b-3p, mmu-miR-10b-5p, mmu-miR-290a-5p, mmu-miR-26a-5p, mmu-miR-9-5p, mmu-miR-340-5p, mmu-miR-743b-3p, mmu-miR-132-3p, mmu-miR-224-5p, mmu-miR-194-5p, mmu-miR-124-3p, mmu-miR-377-3p, mmu-miR-155-5p, mmu-miR-24-3p, mmu-miR-362-5p, mmu-miR-709, mmu-miR-1894-5p, mmu-miR-339-5p, mmu-miR-17-5p,
mmu-miR-466q, mmu-miR-292a-5p, mmu-miR-511-5p, mmu-miR-10a-5p, mmu-miR-541-5p, mmu-miR-362-3p, mmu-miR-743a-3p, mmu-miR-3079-5p, mmu-miR-149-5p, mmu-miR-467f, mmu-miR-532-5p, mmu-miR-466f-3p, mmu-miR-15a-5p, mmu-miR-34b-5p, mmu-miR-329-3p
